# GO0007257 activation of jun kinase activity

Organism: Homo sapiens
Source: miEAA, miRWalk GO mature

microRNAs (49):
hsa-miR-17-5p, hsa-miR-181d-5p, hsa-miR-155-5p, hsa-miR-484, hsa-miR-615-3p, hsa-miR-92a-3p, hsa-miR-26b-5p, hsa-miR-3187-3p, hsa-miR-335-5p, hsa-miR-7-5p, hsa-miR-320a-3p, hsa-miR-221-3p, hsa-miR-34a-5p, hsa-miR-1-3p, hsa-miR-9-5p, hsa-miR-338-3p, hsa-miR-100-5p, hsa-miR-320c, hsa-let-7b-5p, hsa-miR-128-3p, hsa-miR-125b-5p, hsa-miR-181a-5p, hsa-miR-222-3p, hsa-miR-193b-3p, hsa-miR-30a-5p,
hsa-miR-132-3p, hsa-miR-21-5p, hsa-miR-92b-3p, hsa-miR-339-5p, hsa-miR-769-3p, hsa-miR-148b-3p, hsa-miR-18a-5p, hsa-miR-16-5p, hsa-miR-192-5p, hsa-miR-181b-5p, hsa-miR-186-5p, hsa-miR-124-3p, hsa-miR-20a-3p, hsa-miR-196a-5p, hsa-miR-199a-5p, hsa-miR-99b-3p, hsa-miR-520b-3p, hsa-miR-425-3p, hsa-miR-26a-5p, hsa-miR-215-5p, hsa-miR-18a-3p, hsa-miR-24-3p, hsa-miR-331-3p, hsa-miR-125a-5p
